metal ion binding
Arabidopsis thaliana, Gene Ontology annotations

Binding to a metal ion.

Identifier: GO:0046872
Synonyms: metal binding
Parent terms: is a cation binding
Child terms with annotated genes: magnesium ion binding (153); calcium ion binding (274); alkali metal ion binding (17); lead ion binding (3); transition metal ion binding (1351)
Aspect: molecular function
Further genes annotated only to more specific terms: 1685
Evidence codes: IBA biological aspect of ancestor; IDA direct assay; IEA electronic annotation; IPI physical interaction; ISS sequence or structural similarity; TAS traceable author statement

Genes annotated directly (23):
- GLX2-1 (glyoxalase 2-1): enables, IDA PMID:18782082
- FVE (Transducin family protein / WD-40 repeat family protein): enables, IDA PMID:9872415
- AT3G62530 (ARM repeat superfamily protein): enables, IDA PMID:12606038
- MT1A (metallothionein 1A): enables, TAS PMID:7612924
- psbA (photosystem II protein D1): enables, IDA PMID:28604725
- MT1B (metallothionein 1B): enables, ISS PMID:7565594
- AT2G16460 (coiled-coil 90B-like protein (DUF1640)): enables, IDA PMID:12606038
- TOM20-2 (translocase outer membrane 20-2): enables, IDA PMID:12606038
- CDT1 (cadmium tolerance 1): enables, ISS
- MSD1 (manganese superoxide dismutase 1): enables, IDA PMID:12606038; IEA
- AT1G79010 (Alpha-helical ferredoxin): enables, IDA PMID:12606038; IEA
- AT1G51090 (Heavy metal transport/detoxification superfamily protein): enables, IDA PMID:27917181; IEA
- AT2G26800 (Aldolase superfamily protein): enables, ISS
- AT3G15640 (Rubredoxin-like superfamily protein): enables, IDA PMID:12606038
- mtACP2 (mitochondrial acyl carrier protein 2): enables, IDA PMID:12606038
- GRX4 (glutaredoxin 4): enables, IDA PMID:12606038
- AT5G13440 (Ubiquinol-cytochrome C reductase iron-sulfur subunit): enables, IDA PMID:12606038; IEA
- NAKR1 (Heavy metal transport/detoxification superfamily protein): enables, IDA PMID:21193571; IEA
- RAB18: enables, IPI with ChEBI:29036, ChEBI:49786 PMID:11049741; IEA
- AT5G08300 (Succinyl-CoA ligase, alpha subunit): enables, IDA PMID:12606038
- AT5G13430 (Ubiquinol-cytochrome C reductase iron-sulfur subunit): enables, IDA PMID:12606038; IEA
- AT1G16700 (Alpha-helical ferredoxin): enables, IDA PMID:12606038; IEA
- DPMS1 (Nucleotide-diphospho-sugar transferases superfamily protein): enables, ISS

Genes annotated directly: enables, IEA (333):
AT3G21490, AT5G52730, PAP9, AT1G60230, PAP21, AT1G65920, AT4G27590, PAP5, AT3G12130, HMA5, PUR2, AT1G67180, ZFN3, AT1G08110, AT5G40880, CZF1, RAN1, ATX1, LAP2, FAB1A, MAP2A, AT5G52760, AT3G57470, AT1G10300, MCCA,
AT5G12440, AT1G06330, MAC5A, AT4G14368, AT3G08840, LOX4, AT3G08505, AT3G43180, LOX1, CSD3, CCS, CPSF30, MT2A, AT2G35730, AT5G52720, ARGAH1, COR47, FAB1B, PAP24, AO4, AT5G42140, MAP1D, AT5G60800, PREP1, AT1G67280,
AT2G35430, AT1G50410, NAKR3, FP3, LOX5, AT1G72090, NUDX19, AT3G47120, AT3G11800, AT4G39700, AT1G54500, AT1G56210, AT1G75340, AT1G05120, FP6, LOX6, AT1G30473, PAP10, AT5G01440, AT5G06770, FES1, AT5G66270, AT1G16350, AT3G19630, AT4G08570,
AT1G01490, AT3G56891, GLX1, PRAF1, AT3G02960, AT1G29560, AT4G08170, PAP2, XERO1, FSD1, LOX2, AT3G27700, AT1G06900, HIPP20, AT3G23900, ARI4, AT2G20420, AT2G24830, PAP11, AT3G21810, At1g21570, OZF2, AT3G47660, HIPP21, MT2B,
AT3G51120, AT5G60250, AT1G23000, MPPBETA, AT3G03776, FSD2, AT1G55775, OXS2, ACC1, U2AF35B, CNX2, LTI30, AT3G51180, AT1G54410, AT3G26730, AT1G10320, AT2G28450, AT3G23060, CCH, LOX3, AT1G13750, AT1G51980, AT3G45540, AT3G04900, AT5G56730,
ACC2, AT4G17718, PAP22, AT2G36950, AT3G05250, PAP26, AT4G38410, AT3G45570, ARGAH2, PAA1, PAP13, AT4G10130, ORTHL, hemb2, AT3G20010, AT3G48970, HMA4, AAO2, AT5G50740, AT3G06130, AAO3, AT3G25855, HEMB1, CAC2, AT2G18196,
AT1G19860, AT1G29570, XDH2, AT3G55840, AT1G68200, AT5G52750, PAP23, AT5G06420, PAP15, AT2G47680, AT5G23760, HUA1, AT5G12850, AT5G63260, OZF1, PEI1, AT2G47850, AT5G04210, AT1G56050, AT5G57960, MAP1C, AT3G24450, PAP27, MAC5C, AT3G20180,
psaA, SPP, AT5G49200, AT1G55790, AT2G26135, AT5G37860, AT4G01020, MPPalpha, MEE56, AT4G23882, AT3G19360, AT3G27330, AO1, LAP1, ITPK1, AT5G26690, AT3G52980, SGR2, AT1G29600, psbE, MAP1A, AT3G18640, AT5G56900, TGA6, AT5G19420,
HDH, AT1G48195, AT1G61690, PAA2, AT1G47570, AT5G14910, AT4G15562, AT3G44785, CARB, AT5G58370, TED3, PAP25, iPGAM2, AT1G11100, AT1G04990, AT5G05365, AT1G29100, AT1G79470, AT2G39670, AT5G53850, VIM5, AT1G19310, DXR, AT5G19090, AT1G32360,
AT4G09520, AT2G28090, AT1G18090, ZFN2, AT1G35183, AT1G29630, AT5G12350, AT5G58620, PCS2, RMA3, AT5G43530, AT3G05220, AT1G49420, AT1G63950, AT4G33940, CAD1, AT2G02160, At3g63550, AT5G27690, AT3G45555, PAP20, AT5G18550, AT3G57460, NAKR2, ERD14,
AT5G52690, FSD3, AT4G30910, CRD1, AT5G44260, HDR, AT2G41790, XDH1, AT5G10370, ZFWD1, AT1G20110, NLA, EMB1789, AT3G45470, AT2G15910, PAP19, AT3G16600, RMA1, AT5G24580, CSD1, ZFN1, HMA2, ERD10, AT3G30841, AT3G43230,
MAP1B, LEA, AT1G66810, AT3G44150, AT4G19670, AT5G63290, AT5G03380, AT5G51980, MAC5B, SOM, NERD, AT5G26749, AT2G28660, AT2G42030, AT3G05920, PAP6, AT4G16380, HIPP25, MAP2B, iPGAM1, HIPP27, AT1G57780, AT2G20280, AT2G45135, ATCTH,
AT3G06410, AT3G43750, ATU2AF35A, AT2G05160, AT1G17545, HIPP22, HSPRO2, AT2G40770, AT4G10465, AT1G69710, AT1G01350, AT5G11480, AT1G63960, HMA3, AT3G56350, AT2G05050, PAP18, PREP2, AT5G52740, AT3G48440, AT3G07600, SZF1, AT3G51950, AT1G29800, AT5G48290,
AT3G23270, AT1G29000, PAP12, AT1G78010, AT4G38890, AT2G37690, AT3G58030, CSD2

Genes annotated directly: enables, IBA (6):
- CPN20 (chaperonin 20)
- RPE (D-ribulose-5-phosphate-3-epimerase)
- CHL-CPN10 (chloroplast chaperonin 10)
- AT3G60210 (GroES-like family protein)
- CPN10 (chaperonin 10)
- AT1G63290 (Aldolase-type TIM barrel family protein)
